# JNJ-40573633

Organism: Homo sapiens
Source: Probes & Drugs

Targets (17):
- GABRB2 (gamma-aminobutyric acid type A receptor subunit beta2): biochemical pActivity 5.74
- GABRG2 (gamma-aminobutyric acid type A receptor subunit gamma2): biochemical pActivity 5.74
- GABRA4 (gamma-aminobutyric acid type A receptor subunit alpha4): biochemical pActivity 5.74
- GABRB3 (gamma-aminobutyric acid type A receptor subunit beta3): biochemical pActivity 5.74
- SLC6A3 (solute carrier family 6 member 3): biochemical pActivity 5.38
- GABRA6 (gamma-aminobutyric acid type A receptor subunit alpha6): biochemical pActivity 5.74
- GABRE (gamma-aminobutyric acid type A receptor subunit epsilon): biochemical pActivity 5.74
- GABRG1 (gamma-aminobutyric acid type A receptor subunit gamma1): biochemical pActivity 5.74
- GABRQ (gamma-aminobutyric acid type A receptor subunit theta): biochemical pActivity 5.74
- GABRD (gamma-aminobutyric acid type A receptor subunit delta): biochemical pActivity 5.74
- GABRP (gamma-aminobutyric acid type A receptor subunit pi): biochemical pActivity 5.74
- GABRA1 (gamma-aminobutyric acid type A receptor subunit alpha1): biochemical pActivity 5.74
- GABRA2 (gamma-aminobutyric acid type A receptor subunit alpha2): biochemical pActivity 5.74
- GABRA3 (gamma-aminobutyric acid type A receptor subunit alpha3): biochemical pActivity 5.74
- GABRA5 (gamma-aminobutyric acid type A receptor subunit alpha5): biochemical pActivity 5.74
- GABRG3 (gamma-aminobutyric acid type A receptor subunit gamma3): biochemical pActivity 5.74
- GABRB1 (gamma-aminobutyric acid type A receptor subunit beta1): biochemical pActivity 5.74
